GOBP_STEM_CELL_DEVELOPMENT
Homo sapiens, MSigDB 2026.2.Hs, GO biological process

stem cell development

Exact source: GO:0048864

Members (46):
- SOX8 (SRY-box transcription factor 8)
- NRG1 (neuregulin 1)
- CORO1C (coronin 1C)
- PEF1 (penta-EF-hand domain containing 1)
- WNT7A (Wnt family member 7A)
- BMP7 (bone morphogenetic protein 7)
- PDCD6 (programmed cell death 6)
- GFAP (glial fibrillary acidic protein)
- NRTN (neurturin)
- CYP26C1 (cytochrome P450 family 26 subfamily C member 1)
- HAND2 (heart and neural crest derivatives expressed 2)
- MSI2 (musashi RNA binding protein 2)
- JAG1 (jagged canonical Notch ligand 1)
- FN1 (fibronectin 1)
- FGF2 (fibroblast growth factor 2)
- KBTBD8 (kelch repeat and BTB domain containing 8)
- HTR2B (5-hydroxytryptamine receptor 2B)
- SEMA3D (semaphorin 3D)
- NRP1 (neuropilin 1)
- KLHL12 (kelch like family member 12)
- EDN1 (endothelin 1)
- SEMA3F (semaphorin 3F)
- NOLC1 (nucleolar and coiled-body phosphoprotein 1)
- NRP2 (neuropilin 2)
- CDC42 (cell division cycle 42)
- FOLR1 (folate receptor alpha)
- ARB2A (ARB2 cotranscriptional regulator A)
- PTPRC (protein tyrosine phosphatase receptor type C)
- TAPT1 (transmembrane anterior posterior transformation 1)
- SNAI2 (snail family transcriptional repressor 2)
- SEMA3C (semaphorin 3C)
- BMP4 (bone morphogenetic protein 4)
- SEMA3A (semaphorin 3A)
- SHH (sonic hedgehog signaling molecule)
- PHOX2B (paired like homeobox 2B)
- PHACTR4 (phosphatase and actin regulator 4)
- CDH2 (cadherin 2)
- EDNRA (endothelin receptor type A)
- PITX2 (paired like homeodomain 2)
- SOX10 (SRY-box transcription factor 10)
- GDNF (glial cell derived neurotrophic factor)
- ERBB4 (erb-b2 receptor tyrosine kinase 4)
- FGF12 (fibroblast growth factor 12)
- TBX1 (T-box transcription factor 1)
- TCOF1 (treacle ribosome biogenesis factor 1)
- RADIL (Rap associating with DIL domain)
